# clomipramine

Organism: Homo sapiens
Source: DSigDB
Evidence: ChEMBL activity

Targets (4):
- CYP1A2 (cytochrome P450 family 1 subfamily A member 2): AC50 15848.9 nM; AC50 5011.87 nM
- CYP2D6 (cytochrome P450 family 2 subfamily D member 6 (gene/pseudogene)): AC50 1995.26 nM; Potency 1995.3 nM; AC50 6309.57 nM; Potency 6309.6 nM
- DRD1 (dopamine receptor D1): Potency 2511.9 nM
- TP53 (tumor protein p53): Potency 19952.6 nM
